Pathway: N-glycan trimming in the ER and Calnexin Calreticulin cycle
Species: Rattus norvegicus
Database: Reactome, Enrichment Map gene sets
Identifier: R-RNO-532668.1
Note: members projected from human orthologs

Genes (15):
- Amfr (autocrine motility factor receptor)
- Calr (calreticulin)
- Canx (calnexin)
- Derl1 (derlin 1)
- Engase (endo-beta-N-acetylglucosaminidase)
- Ngly1 (N-glycanase 1)
- Pdia3 (protein disulfide isomerase family A, member 3)
- Psmc1 (proteasome 26S subunit, ATPase 1)
- Rad23b (RAD23 nucleotide excision repair protein B)
- Rps27a (ribosomal protein S27a)
- Ubb (ubiquitin B)
- Ubbl1 (ubiquitin B like 1)
- Ubc (ubiquitin C)
- Ubxn1 (UBX domain protein 1)
- Vcp (valosin-containing protein)
